L-histidine transmembrane transport
Gallus gallus, Gene Ontology annotations

The directed movement of L-histidine across a membrane.

Identifier: GO:0089709
Parent terms: is a aromatic amino acid transport; is a azole transmembrane transport; is a L-alpha-amino acid transmembrane transport
Child terms with annotated genes: L-histidine transmembrane export from vacuole (1); L-histidine import across plasma membrane (1)
Aspect: biological process
Evidence codes: IEA electronic annotation

Genes annotated directly (2):
- PQLC2 (PQ loop repeat containing 2): involved in, IEA
- SLC25A29 (solute carrier family 25 member 29): involved in, IEA

Further genes annotated to more specific terms (2):
- SLC15A4 (solute carrier family 15 member 4)
- SLC7A1 (solute carrier family 7 member 1)
